Organism: Homo sapiens
Source: ChIP-Atlas target genes
Method: ChIP-seq peaks within 1 kb of the transcription start site, averaged over public experiments; at most 1,000 genes are listed

Genes ranked by mean peak score (519):
LRATD2, SMARCD2, TRIM3, PGK1, MTRNR2L8, REXO4, POLR3B, PLCB4, ZDHHC1, VMP1, PTRH2, MTRNR2L2, S100A16, RTBDN, EEF2K, ZNF655, PCCA, TRIB3, AFF4, MADD, PSMD6, MOB4, MRPL44, NOL11, KMT2C,
ARL14EP, PCYT1A, DEDD, RTEL1, KMT5A, STX16, ZNF609, DMTF1, MYADM, C9orf152, CCDC59, REXO5, ERI2, SPRYD3, ZBED8, SLC16A5, DNAJC10, PLEKHG2, EXOC2, ADPRHL1, INKA2, DDX20, MISP3, ALG8, TRIM37,
GNPNAT1, GGPS1, ARID4B, AP3S2, RPL32, ZNF408, ARHGAP1, SKA2, PRR11, WDR11, CYREN, CRNKL1, CFAP61, EIF1AD, BANF1, SCYL3, TMEM87B, MICA, POLR3F, DZANK1, SNRPB, RAPGEF6, AP3B1, RPS26, SLC25A40,
DBF4, ANAPC15, CYRIB, SPTBN4, BLVRB, NDUFS3, KBTBD4, CIAO2A, CYBC1, NOTCH2, GORAB, SCAMP1, APPBP2, UCHL5, RO60, ZNF217, SGO2, PAQR4, BAZ2A, FAM221A, MTOR, MED23, CD63, C6orf89, KRT18,
MMADHC, HIPK1, ZFP37, COX6B1, SLC1A5, EMSY, TACO1, SNAP29, PI4KA, CCDC97, UBE2K, NCOA3, BCL2L13, RMND1, DCPH1, TOP3A, SMCR8, HARS2, HARS1, WDR55, SLC51B, PPM1D, TRIM59, SNAP23, NOTCH2NLC,
ZNF576, IRGQ, DPY19L4, TEP1, RAC3, TLNRD1, REPS1, CIAO3, TTC39A, CCPG1, PIERCE2, UTP25, AP2S1, RBSN, ATP5MC2, BLOC1S5, LRP6, PMVK, EIF4A2, IMPA1, RPS6KB2, MDFI, BRIP1, MARCHF7, ING4,
USP32, FAM227B, DTWD1, PRORP, PPP2R3C, ESM1, RUVBL1, CEP63, ANAPC13, VPS13B, FLYWCH2, KANSL3, NQO1, RUMY3, IPPK, UEVLD, B3GNT2, SMG8, ACY1, ECT2, CXXC5, PSMD14, OTUD7B, GABPB1, RPS7,
N4BP3, SMIM14, RABEPK, TEX14, RAD51C, ZNF335, ZHX3, TEN1, ACOX1, CLDN23, TMEM183A, CKMT1B, TUBD1, SRGAP2B, RPS6KB1, NOTCH2NLB, RUMY4, VMA12, POLDIP2, MON1B, COMMD1, CCT4, UBR7, GON7, GNAQ,
CLTC, BCAS3, POFUT3, IQANK1, SACK1H, TANC2, FAM20B, USPL1, HMGB1, PARD6B, METTL3, ZNF546, LDAH, GRPEL2, TSC2, NTHL1, NME6, ATAD2, TRIM33, HMG20B, ZG16B, TBATA, UBL7, SLC24A1, INTS14,
ZMYND8, DYNC1LI1, ZNF197, GABPB2, SRGAP2, RUMY1, SLX9, RIC3, ZNF446, TPD52, CCDC61, EMB, NOTCH2NLA, NUDCD3, EED, SEC16A, C9orf163, ZNF512, PSMB7, GTSE1, DHX8, BCAS2, NACA2, ZNF860, OSBPL10,
GRK6, SNRPB2, RAB1B, MLPH, DCLRE1B, AP4B1, GJC3, ZC3HC1, SDSL, EYA3, LYSET, MOAP1, DSTYK, SCAND1, RBBP5, SLC25A36, SLC34A3, ZNF518A, LEMD2, TRIM11, TBC1D30, TTC14, SPOPL, PPM1H, SLC25A32,
LSG1, DCAF13, INTS12, GSTCD, SFTPB, RGPD2, RGPD1, CHD8, SHKBP1, MEF2A, PHF14, MAF1, SLBP, DCAF10, USP38, TAFA3, RUSC1, PLA2G15, MRPL1, KMT2A, GSE1, VPS26A, TIPRL, EIF2AK1, KATNIP,
GTF3C1, TOR1AIP1, RAD51AP1, NOXA1, LUC7L2, FERRY3, PDE11A, TVP23B, SPOP, NECTIN1, TFF3, AP1M1, PMPCB, LOC389831, USP9X, PRKAB1, NEK5, UNK, RPH3AL, NFKBIZ, H2AC21, RAPGEF3, TKFC, SECISBP2, EXOSC5,
DDB1, BCKDHA, UST, TRIM35, RPL37, PTK2B, CLDN2, DNAJC25-GNG10, DNAJC25, ARL8B, G6PC3, EIF2S1, ATP6V1D, PTER, PLA2R1, PDAP1, NPDC1, BUD31, SLC39A6, RWDD1, TMTC3, IFRD1, CNTROB, CEP290, SLC33A1,
TOP3B, RNFT1, CPOX, SYNGR2, SAPCD2, PPIP5K2, GNPDA2, GIN1, ZNF410, THEM4, SRP19, SNRPA, SCNM1, RNF181, LYSMD1, INTS2, ACTMAP, UBE2L3, RIMBP3C, RIMBP3B, BRINP3, ALG10, SETD9, PRRC2B, PDE8A,
ZNF165, SRGAP2C, RUMY2, SEC22B, RBM19, DPM2, CNBP, CALR, ALOXE3, PCM1, EIF4B, ALG10B, TSEN54, SPHK2, RPL18, MRPL33, CSDE1, CASKIN2, TRIB1, STAM2, PGBD4, FAM178B, EMC7, TMEM87A, GANC,
FUT4, DDX59, COA6, ZFP62, TBPL1, KRR1, SWSAP1, NUP54, NRAS, GSPT1, DISP1, CEP15, ATR, ARG2, LNPEP, CCDC22, QNG1, SRSF7, SLC25A53, RASEF, KIF26A, UNC45A, TRIP4, RHOBTB2, NPM1,
TMEM216, SOAT1, RPS19, MRPS33, PRKAG3, PPP2R5E, PDS5A, LINS1, ASB7, HDAC8, RNF6, ARL13B, PPP6R1, MID1, LIN54, PSMC5, MPPE1, FTSJ3, WDR54, GOLGB1, CLCN4, C2orf81, CSTPP1, BCAS4, OSBPL7,
LSM5, H4C8, AVL9, RABEP2, MAP1LC3C, KMT2D, AHCYL1, TPD52L2, BZW1, VAMP1, UBE3B, SGPP1, HNRNPA2B1, ATXN2, DGKD, WRAP53, SF3A3, ZFYVE9, PPIL2, PCIF1, COXFA4, GATAD2B, FRAT1, B3GAT2, REEP3,
JMJD1C, ERCC6L2, ZC3H10, VPS11, OSER1, EXOSC4, ESCO1, SLC35B1, PIGC, SLC35A1, RPL12, LRSAM1, METTL2A, MEIG1, COX7A2L, RAB27B, RPS29, TRMT6, MCM8, CKMT1A, SHISA5, PFDN4, SMARCC2, RAB5C, TFB2M,
CNST, ZMPSTE24, SIKE1, NDRG1, TEFM, MRPL21, IGHMBP2, DMXL2, SDHAF3, SASS6, TSPAN4, TPK1, PLEKHB2, NOSTRIN, DPY19L3, WWP1, ARFGEF2, RNF20, PPM1E

Factor: SPDEF (SAM pointed domain containing ETS transcription factor)
